negative regulation of cytokinesis
Schizosaccharomyces pombe, Gene Ontology annotations

Any process that stops, prevents, or reduces the frequency, rate or extent of the division of the cytoplasm of a cell, and its separation into two daughter cells.

Identifier: GO:0032466
Synonyms: down regulation of cytokinesis; down-regulation of cytokinesis; downregulation of cytokinesis
Parent terms: is a negative regulation of cell cycle process; is a regulation of cytokinesis; is a negative regulation of cell division
Regulates: negatively regulates cytokinesis
Child terms with annotated genes: negative regulation of cell septum assembly (2); negative regulation of mitotic cytokinesis (9); negative regulation of cytokinesis, actomyosin contractile ring assembly (7)
Aspect: biological process
Evidence codes: EXP inferred from experiment

Genes annotated directly (1):
- sid4 (SIN component scaffold protein Sid4): involved in, EXP PMID:24055157

Further genes annotated to more specific terms (10):
- byr4 (two-component GAP Byr4)
- cdc16 (two-component GAP Cdc16)
- cdc2 (cyclin-dependent protein kinase Cdk1/Cdc2)
- kin1 (MARK/PAR-1 kinase Kin1)
- pck1 (protein kinase C (PKC)-like Pck1)
- pmk1 (MAP kinase Pmk1)
- pom1 (DYRK family cell polarity protein kinase Pom1)
- ppc89 (protein Ppc89)
- shk1 (PAK-like kinase Shk1)
- sty1 (mitogen-activated protein kinase Sty1)
